Organism: Homo sapiens
Source: Harmonizome dataset PFOCR Pathway Figure Associations 2024
Set type: pathway
Association: protein-pathway associations extracted from figures in published literature
Measurement: association by literature curation

Genes (8):
MTOR, PFKFB3, PHGDH, RHO, SHMT2, SMAD2, SMAD3, SMAD4

Set: PMC10991391__F5
Cellular metabolism and myofibroblast contraction cascades (Pathway Figure Optical Character Recognition, )
Study: PMC10991391
Link: https://pfocr.wikipathways.org/figures/PMC10991391__F5.html
